Organism: Homo sapiens
Source: Harmonizome dataset GeneRIF Biological Term Annotations
Set type: biological term
Association: gene-biological term associations from literature-supported statements describing functions of genes
Measurement: association by literature curation

Genes (1496):
MTMR1 CDKN1A ABCD1 SLC16A12 NKX6-1 DUSP29 CBLB RXRG NEWENTRY PIAS1 PLA2G2A EMD ITGA4 IL2RA CDK6 SDC3 FOXO3 GAA HSD11B1 NDRG2 PTGER1 IER3IP1 SMTN BCAR1 ITGAX
ITGB3 SRI KCNJ12 FKTN PHPT1 CEL POMT2 EMILIN1 HOXA10 OGG1 MYBPC3 ACKR3 CCR8 CD40LG ECE1 AKT1S1 DMD JAK1 NCF1C PPP3R1 NPR1 FSTL1 NGF SCARB1 SIK1
COQ2 MYBPC2 SPEG UCN RYR3 CAMK2B FHOD1 EWSR1 KRT19 OGA RAB27A ZBTB42 STAT1 MYB BOC ZEB1 CAMK2A LDHA PDIA3 HOMER2 C3AR1 HSPB1 ALPP GNE PHKA1
PFKFB2 SHC1 KLRK1 ISCU E2F1 CIAPIN1 RPS6KB1 PARK7 MAPK3 CACNA1G RACK1 CXCL8 CBX1 ACTN3 P4HA1 ANGPTL1 LILRB2 YY1 PXN MGP IDO1 F2RL3 ADAMTS15 RRM2B MIR143
ACTN1 MIR21 PIK3CG GAS6 ELANE SIN3B NR4A2 CACNA1C SRF MPRIP KCNQ5 SAA1 OSTN NR4A1 SUMF2 THNSL2 ADGRE5 ADRB1 KITLG VEGFA DNAJB2 P2RX2 MAPK14 CMA1 F2RL2
MIRLET7A1 PDP1 IL24 PDLIM7 ALB ARHGAP21 SYNE2 SCN4A EDIL3 CTNNA3 SEMA3G RB1 MAP3K7 TAFAZZIN CDK4 ACTG2 RAMP2 PCNA TGFBI MYF6 PTMA MT-ND5 SLIT2 PRKAG2 PLIN3
GFPT1 ACADL ANO5 PTGER4 SYTL2 QKI PTH1R PRKAR2A PABPN1 DRD2 KCNK3 EPO MYC BACE2 PCSK9 CEBPB SLC25A23 SMAD3 CCND1 IGF1 PRKACA PHOX2A RHEB ADIPOR2 RHOA
ERFE AQP9 SCO1 RPS6 MTOR GRP MAPT GC MIR15A LCN2 TOB1 FOXH1 LAMC1 USP15 MIR133A1 HSPA1B ADSS1 NCAM1 ALOX15B LRP1 CCR3 IL22 SIX1 ATXN3 CALCA
CYP1B1 POSTN ETFDH CXCL11 CDH11 KLF2 BHLHE40 F10 LAMP2 FGF21 TBX5 DOK1 PIAS4 JUN PPARGC1A ELN CCL21 PDK2 CLU HRH2 MSX2 TSLP MFN1 UPF1 LPL
PPP1R3A VCAN EID2B RAF1 PIK3CB VIM AQP4 DLG1 CTSB KDR CFTR TP73 ARPC3 THBS1 TDG IL20 HSPD1 PROS1 BCL2 NGFR LAMB1 PTK2B POLRMT TLR7 PANX3
COL6A6 ID3 WT1 CXCL10 PLEC BMPR2 PTGS1 CD99 PTBP1 HSD11B2 MIR638 ACKR1 KLHL40 CYP26B1 ADRA2B HRAS MED12 SLC8A1 CEBPD NEFL JAG1 CADM1 P2RY11 VEGFC INSR
MKI67 FBN1 TRPC6 NOTCH1 LINS1 APOE ATF1 ATM SIRT3 CAT PPARG GSK3A NFATC2 NTRK1 MIRLET7G ADORA2B TPM4 LMNA HSPG2 PIK3R1 ITPR3 SMARCA4 KCNA5 PRKD1 LYVE1
AGER CSRP3 TGFBR2 CAPZA1 CAMP EEF2 PLAUR CASP8 DPP4 ADCY6 CLCN3 RAP1A DGKD AGTR2 C5AR1 CCL5 SLC25A4 ADORA3 SFRP5 KNG1 CCL3 FGF23 EIF2S1 MIR200C PGGT1B
FOS GYG1 RUNX1 PDK3 SLC29A4 UCP3 MMP1 SGCE MYBPC1 GNAI3 LRP1B BSG TRPM3 POU5F1 CYBA ADRA2A CTTN ALOX12 DAG1 KCNJ14 MAPK8 THRA MMP14 CCL19 SCN9A
CRYAB ARL6IP5 SRFBP1 OSM NPPA REN LARGE1 BMP7 TTN AIF1 LRP5 MYF5 TP53 TACR1 FAT1 SLCO2B1 SOD2 NTN1 HMOX1 SIRT1 GMFG SOCS1 CYGB CHRNE BAD
EPC1 COQ10A BMPR1A CLEC11A MIR210 GAS7 BMP2 SLC16A1 AR DNM2 SLC2A1 ACSL4 HOXA4 TP63 WTAP CCNE2 NAMPT IRAG1 SMPD1 YAP1 CXCL3 GPRC6A KCNB2 ITGB5 ILK
ICAM1 COX7A1 CRY1 RETN CKLF IRS4 GCG SCN5A CD44 OXTR F2R MIR146A ORAI1 HEY1 TTC19 SVIL FNTA COLQ POMT1 EPOR CCAR1 ABCC1 BMAL1 KCNJ9 FHL1
PHOX2B SPHKAP SELENOW GRK2 IL17A FBP2 GRB14 TSC2 CCL7 NACA HACD1 CX3CL1 FRG1 FTO TLR8 POLG RAMP1 TRAF6 PDE3B HLA-G EEF1A2 UACA IL32 PGAM1 HES1
RYR2 IL6ST ZBTB16 ABCC9 BMP4 ARHGEF11 HDC ITLN1 SPRR3 HMGB1 NOD2 CALD1 AOC3 LAMA5 HMGA2 AZU1 PTK2 RARRES2 SMN1 MYL9 MIR126 ANK1 NUS1 NOTCH2 A2M
GDF5 ACSL5 FHL3 TSFM CTNNB1 FABP4 ALDOA TSPAN9 EDN1 PTCH1 AIM2 NF1 RBCK1 CPT1B CSNK2A1 IL5 NOTCH3 HSPA1A HSP90AA1 TLR3 LTBP2 ANGPT1 CCR1 UCHL1 ADORA1
MSTN HMGCR S100A1 FBP1 IFITM3 SLC2A4RG NOX4 TNNC1 EGFR NOX1 IFNG LPP PITX2 MIR424 DUX4L1 IGFALS RAB7A EPAS1 PTX3 PPARGC1B THRB UNC5B AGT PKN1 CNTF
LPAR1 NKRF DMPK JAK2 PNPLA2 MYL2 FLNC NOS1 EGR1 PLCG1 LEPR PPP1R12A CDC73 TGFB3 FGF19 MUSK MYH1 SLC7A11 NFIC CHRM2 NEB LARP6 ADGRG1 PLEKHM3 CSF2
ARPC2 PDK4 ERAP2 ERRFI1 KCNA10 SMPD2 GSTA4 LMOD2 CORT BIRC5 PTGER2 BTG2 BAX JUND SUZ12 RGS2 ENHO SIRPA VCL NR1H2 SLC4A7 IL1B RPS6KA1 TNNT1 PRKD3
ARHGAP26 PRG4 PRKAG3 TSC1 DST TFPI PDE5A NUAK1 VTN SYNE1 PAMR1 MYH11 CX3CR1 CENPB NTRK2 MYOD1 DIO2 SPHK1 SYNM SREBF2 ADRB2 KCNS3 OBSCN AGTRAP TAF6L
VDR IRS1 STAT6 MYOM1 ANO1 GSN DUSP1 SGK1 MYOCD LNPEP KAT6B COL1A2 STK25 YBX3 DNM1L DYSF ADRA1A KCNJ6 PALLD CFL1 VGF ACYP2 IL7 GPR119 BDNF
FOXQ1 HLA-DRB1 PROM1 GHRL RBM4 ADRB3 HCRT MAGEE1 ANKRD2 NES HOMER1 HDAC9 EIF2AK2 KCNMB1 CAPN3 NFATC1 KCNA2 PDGFRB IL36G VCP SERPINE1 CPT2 CDKN2B PAX3 ANGPT2
PINK1 HAX1 NRIP1 MYLK2 MIR10A TNNT3 CEBPA ACVR1B COL6A3 RXRA ATP2A2 LMOD1 HNRNPA2B1 HDAC1 CFLAR RUNX3 LPIN1 CACNA1A TSHR HADH CXCL2 ZMYND11 S100A11 ACE PLCB1
MSRB2 PSMC1 RHOQ RBPJ MRC1 KCNJ18 PDK1 USP5 SLC2A3 ADIPOR1 RAPGEF3 RRAD MTHFR KBTBD13 PRKCQ IFRD1 CCN2 EHMT2 TIMM10 UTRN ACTA2 CASP3 BDKRB2 LDB3 SREBF1
DTNA TGFBR1 INHBB ACVR2B ARHGEF2 CCR2 NOX5 TYK2 MED28 PRKCE NRAP CCKAR IGFBP5 YWHAQ MCAM NKX3-1 MMP26 APOA1 ESR2 SLC23A2 KL PROCR APEX1 CCL17 P2RY4
GSR ADRA1B FASLG TNFRSF11B MME FGFR2 FLT1 NOS3 SOCS3 XIRP1 CREG1 DKK3 PHEX SLC18A1 NPY2R PTGER3 ADM MT-ATP6 CD34 TYMP CAPN10 CHN2 CRLF2 LRP6 LIF
RYR1 UBB CASR TNFAIP3 BDKRB1 P2RY2 MLYCD PTPN1 GNA13 SERPINA1 MAP1LC3A PPP1R14A HRG GADD45A FXR1 PRKCZ TRPV3 COL6A1 JUNB SP1 EN1 GSK3B SMTNL1 GMPPB P2RY1
MYH3 RPTOR BRCA1 LGALS3 MYOG TRIB1 SMAD5 GSTM1 IGFBP3 AHI1 AAMP SEMG1 ADAMTSL3 MYH7 SLC2A5 TUBB3 IDE CLTCL1 BIRC2 TRPV4 HSPA4 SMOC1 SLC6A8 EDNRB GPER1
SUN2 DCTN1 ITGA2 CRP CD274 MSX1 GH1 PPP1R1A ATP1A1 NUAK2 MYO1C RNASEL BGLAP B4GALNT2 SKP2 TLN2 LIMK1 CA4 ABCC11 MT-CO1 CARTPT APPL1 ATP1A2 DCN LMTK2
ACE2 MFN2 BHLHE41 KCNJ8 SORL1 TRPC1 TEAD1 RALGAPA1 GRK6 LAMA2 ACACB ACVR1 PRKAB1 CCN4 TEK TBK1 F7 AZGP1 COQ8A HECW1 UBE2I CTSL AGK SHH HDAC8
TNNI3 IL4R MIR133B LEP PDE4A MIR17 CFL2 SCD PCOLCE INPP5K IRF2BP2 DRD1 OGT MUL1 LPXN TAGLN CST3 SCN2A CHRM3 PGF CXCR1 MC4R PRKG1 PLA2G4A COL4A5
CIITA RBP1 DGAT2 TRPV2 S1PR1 TNF S1PR3 FXYD1 NPPB B3GALNT2 MT-CYB ID1 TARDBP CDK2 TNFRSF12A CCNE1 CTNNAL1 MCM4 MMP2 VEGFD HRH1 ANXA2 BMI1 INS CRYBA2
PCK2 ARHGEF25 EEF1A1 PLN HTR2B MAP4K4 MAPK1 MLF1 SFTPD PDGFA PIN1 PDE4D PDLIM3 TK2 SLC38A2 APP ANKRD6 HRC ADAMTS13 LPIN3 TET2 CAMKK1 ITGA5 CAMK2G COL4A1
IGFBP2 ABCC8 HBEGF ATP6AP2 BCLAF1 TACR3 BUB1B TRIM63 MAOA MIR24-1 SMAD2 JPH2 SNAP23 S1PR2 MET PLIN4 AREG KCNN4 MBNL1 MLST8 TPM1 STK11 ABCA1 PTAFR MIR223
PRKCH DYRK1B MASP1 GYS1 ESR1 CNR2 CAP2 CAV3 IL19 BIN1 INHBA NTF3 HYAL1 MT-TL1 SGK3 SLC16A4 HOXB13 UTS2R MT2A GHR PDE2A MIR140 ETS1 HDAC4 ADAM33
RHO APIP PGR TACR2 RBP4 GATA6 LMOD3 IRF1 LAMA1 OPA1 COL1A1 NCK1 HMGXB4 IER3 MFGE8 CDH2 IL4 PPRC1 NFE2L2 PRKCB ITGB2 ABCC5 CCNT2 SEMA3E S100A12
PRSS22 XDH P2RX4 GSTO2 MIR145 USP9X SLC20A1 MYD88 MEST TNFRSF1A IHH NR3C1 ADRA1D CAPN2 TFPI2 PODXL PDGFRA PIK3CA CREBBP CAST CHI3L1 MICU1 NCOR2 RCAN1 ADCY2
MAPK12 ADIPOQ ABL1 NRF1 KLHL9 MYLK SYNC SDC4 APLNR ATP2A1 PLIN2 NOTCH4 APLN NPPC CA3 SLC2A9 MIR31 SAT1 CCL2 ROCK1 PDGFC MAPK7 YIPF5 MIR20A TCF3
ITGB1 ENG FCGR2B NOS2 TNFSF10 SCARB2 CXCR4 MRLN PDE4B TXNIP USF2 PSMC5 CAMKK2 KIF21A SLC12A1 TBC1D4 MLX MIR18B CCDC88A SORT1 THY1 EPB41 CHUK DTNBP1 SERPINA6
TBXA2R PARVB FST CMYA5 CDC25A CXCL1 ADAM12 KMT5B SLC2A12 PNKD NFKBIA FN1 TOR1A TRIM33 MYL11 SEMA3A PRKAA2 THBD PANX1 SERPINB2 RELA SPRY2 MED13L MB MIRLET7B
SMAD9 IGF1R KCNJ5 RIPK3 ARB2A CA7 FGFRL1 MYH6 MMP7 DLK1 KCNN3 IGF2 ITGA7 CUL3 MT-TK GDF15 COL6A2 AMPD1 FETUB ID2 ADAM17 KCNA3 AKAP13 MIR206 STX4
SCN1B EXOSC10 HNRNPA1 SP3 KCNQ1 TRIM37 MLNR FNDC5 GPT2 CDH15 MIR1-1 GPD1 NRP1 FHOD3 MAP2K1 ABRA NPSR1 MYH2 NDUFB6 MUSTN1 CELF1 LATS2 TGFB1 SNAI1 APBB1
RGS4 STIM1 IKBKB MTM1 RHOD TPM3 EZR IGF2BP3 XRCC6 F8 SRC IL15 GJA1 GSTT1 ARG2 INHA TPSAB1 SLN POU1F1 F2 IGFBP1 NDUFC2 F2RL1 CCL11 MLXIP
GCK HIF1A CXCL12 ADAM10 PLIN5 CDC42 KCNJ11 DNMT1 CYBB KCNE4 ALOX5 LTB4R GABBR1 P2RX1 TNNI2 PPARD TFE3 ASIC3 TERT TRIM32 PARP1 SMTNL2 ECH1 RMDN3 ARID1B
STXBP3 AKAP6 HES6 TIMP3 CD38 CXCL16 COL4A6 ARHGEF12 SERPINF1 TPP2 IDI2 S100A4 PODN MEF2C NUMB ARG1 TTR MIR26A1 IFNA1 GRPR CASP9 PAK1 NR4A3 DDX39B CLDN1
NPY BGN PDGFD RUNX2 SELENON LPIN2 NTS CKM GPR68 TAS2R1 KCNJ2 SERPINB9 POLDIP2 PLA2G7 LHFPL1 SELENOS SLC16A2 NFKB1 NOXA1 NR3C2 CRIP2 EHF GSTO1 FBXO32 CREB1
MIR34A PREB FBLN5 NDRG4 IL9 ATP7A FOXM1 HTR1B PRMT1 MT-CO3 HAS2 FKRP BACE1 GNA12 IRS2 LILRB1 CALML6 TNFSF12 SUN1 HEY2 UQCC2 TGFB1I1 IL1A MT-CO2 UGT1A1
MDK CPT1A ARMC3 MYOT RAC1 ITPR2 TCAP PIM1 DOK7 TRPM4 PRKAA1 CAND2 TGM2 MIF CCN1 FOXO1 TNNT2 PPP5C KDM3A PPP1R3B SESN3 SQSTM1 SPARC CDKN2A CLCN1
TNC CACNA1S MRTFA SURF1 KCNH2 DDR1 XIAP FCER1A CAPN1 SLC2A4 IL6R MDM2 SLC6A4 JAZF1 TRIB3 CAV1 TIMP1 HAS1 ROCK2 EP300 PRDX1 TIMP2 AGTR1 CDH13 HLA-DRB5
ADRA2C ANKRD1 EXOSC3 GJC1 DIABLO SMAD1 EGLN1 PC LPAR2 RAP1B PTEN MIR663A THADA SPG7 TJP2 SLC5A4 KIT PPP2CA ST8SIA1 DROSHA FOXL2 MT-ND1 TRPM7 EIF4EBP1 LYZ
CNR1 CD68 PAPPA STAT3 PRKCD SLC9A1 MEF2A ITGAV RIGI PTGIS TRPV1 UBE3C KCNMA1 DICER1 CALCRL DNAJB6 ARRB2 KLF15 OLR1 SLC27A4 TLR2 LRP4 CHRNA1 ELAVL1 PDGFB
PDHA1 AK1 PAX7 TBC1D1 KLF4 AHNAK CLIC4 MMP3 CENPF IL6 TNNI1 PPP1CC APOD WNT5A ANTXR1 AGO2 SLC25A14 SSH1 ATP5PO AKT1 CD36 TOR1AIP1 HGF AKT2 NPM1
COL3A1 NQO1 CYSLTR1 TRPC3 MEGF10 CDKN1B SORBS1 CDON NT5C1A PLAU PML CYP2D6 HDAC5 MIR503 C5 DES IL15RA CSNK2B PPP1R14C GNAI1 IL18 NR1H3 ABHD5 SPP1 CD83
JPH1 CAV2 TRPC4 SNRPN VCAM1 HJV IL13 P2RY6 DAPK3 GABBR2 PPP1R9A RANBP9 VGLL2 FASTKD2 OGDH FGF18 CSPG4 F3 PKD1L2 MMP9 GFER CTHRC1 FHL2 ACHE LGALS1
ACTN2 PRKCA PROC ESRRA PRG2 UCP2 PPARA PEBP4 NFAT5 PLG MYH10 CNN1 PYGM RTN4 TLR4 SCO2 TSC22D1 NEBL MIR15B TMTC3 MMP12 TRPM8 P2RX5 LIPE HPGD
ENPP1 STC2 TPM2 S100A9 PLA2G6 ANXA1 CALM1 CXCR6 PTGS2 BMPR1B ABCC4 ATP5F1B PDLIM5 FGF2 ACTA1 EDNRA SOD1 FAS NEDD4 FKBP1B TNPO3

Gene list: muscle
A body tissue consisting of long cells that contract when stimulated and produce motion. (BRENDA Tissue and Enzyme Source Ontology, BTO_0000887)
